# 21 iModulon

Organism: Methylotuvimicrobium buryatense 5GB1
Source: iModulonDB, dataset modulome
Method: independent component analysis of an RNA expression compendium
Expression variance explained: 6.17%

Member genes:
- EQU24_RS00940: hypothetical protein
- EQU24_RS07675: conjugation transfer protein [Energy production and conversion]
- EQU24_RS07680: hypothetical protein
- EQU24_RS19470: S8 family serine peptidase [Secondary metabolites biosynthesis, transport, and catabolism]
- EQU24_RS19475: hypothetical protein
- EQU24_RS19480: DUF3438 family protein [Cell motility]
- EQU24_RS19485: hypothetical protein
- EQU24_RS19490: type II secretion system F family protein [Intracellular trafficking, secretion, and vesicular transport]
- EQU24_RS19495: hypothetical protein [Cell motility]
- EQU24_RS19500: hypothetical protein
- EQU24_RS19505: hypothetical protein
- EQU24_RS19510: DUF2939 domain-containing protein
- EQU24_RS19515: hypothetical protein
- EQU24_RS19520: type II secretion system protein
- EQU24_RS21000: hypothetical protein [Carbohydrate transport and metabolism]

Category: Uncharacterized
